metal resistance: increased (aluminium(3+))
Saccharomyces cerevisiae S288C, Saccharomyces Genome Database phenotype annotations

Parent terms: is a metal resistance: increased

Genes whose perturbation gives this phenotype (2):
- CKA2 (casein kinase 2 catalytic subunit CKA2): null, homozygous diploid, aluminium sulfate (2.4mM) PMID:37193668
- PMR1 (Ca(2+)/Mn(2+)-transporting P-type ATPase PMR1): overexpression, classical genetics, aluminum chloride (100μg/ml), increase Al3+ tolerance in the overexpressor PMID:41427904
